Set: termination of RNA polymerase II transcription, exosome-dependent (GO:0030847)
Species: Saccharomyces cerevisiae
Database: YeastEnrichr library GO Biological Process 2018
Set type: genes annotated to a Gene Ontology biological process

Genes (10):
- NAB3 (Nab3p)
- SWD2 (WD-repeat containing protein SWD2)
- PTA1 (RNA-processing protein PTA1)
- PTI1 (cleavage polyadenylation factor subunit PTI1)
- NRD1 (Nrd1 complex RNA-binding subunit)
- RNT1 (ribonuclease III)
- RAT1 (ssRNA exonuclease RAT1)
- SYC1 (cleavage polyadenylation factor subunit SYC1)
- GLC7 (type 1 serine/threonine-protein phosphatase catalytic subunit GLC7)
- SSU72 (RNA polymerase II subunit A C-terminal domain phosphatase)
